# PMC11654621-btae300_supplementary_data.pdf-8-RXRG_RXRG

Organism: Homo sapiens
Source: Harmonizome dataset Rummagene Transcription Factor Associations 2026
Set type: transcription factor
Association: gene-transcription factor associations from automated text-mining of biomedical literature
Measurement: association by text-mining

Genes (43):
FOXA1, PDX1, TCF7L2, TCF4, ETV1, HINFP, BCL11A, RARG, PROX1, USF2, CTCFL, HSF1, JUN, SOX13, HES1, E2F5, MAF, IKZF1, FOXP1, NR4A1, SPIB, HOXA9, GATA2, ATF7, ELK1,
KLF4, TAL1, E2F3, GATA3, VDR, ATF2, TFAP2A, ZNF263, FLI1, MAFG, RELA, JUNB, MAZ, FOXA2, GFI1B, CUX1, NR1H4, MAX

Study: PMC11654621
